Organism: Homo sapiens
Source: ChEA3 tissue library, brain
Content: genes co-expressed with the factor in samples of this tissue

Co-expressed genes (300):
SOX2, RGMA, NES, FGFBP3, YBX1, IGDCC3, SOX3, RPL10A, TCF3, RPL7A, RPL12, POU3F2, DTX4, RPL11, IGF2BP1, HES5, CTB-63M22.1, RPL28, HSBP1, RPL36, RPS16, RPS13, RPS17, RP11-621K7.1, RPL13,
LMNB1, ZNF90, IRX3, RPS2, RPS20, RPS12, AC016739.2, LYZL6, HNRNPM, BAGE5, RPL38, PCBP2P3, OR4A11P, MAP2K6, RPL27, RPSA, RP11-452G18.2, MEX3A, RPL35A, LRIG1, RPL24, RP11-11A9.1, RPS7, NOP53, MARCKSL1,
NACA, RPS21, RPL26, SMARCD1, TTYH1, RPS23, RPL35, OR51B3P, RPL17, OR11M1P, RPL22, ECEL1P3, FAM110A, AC006386.1, AC012005.1, H2AX, PRMT1, RPL37A, CTC-461H2.2, ANP32B, NOTCH1, TSPAN18, IRX5, AC018738.2, RP11-314A20.1,
RCN1, RP13-977E11.1, UBQLN4P2, DEFB4A, SNRPF, BPIFB6, RPS10, SRSF9, RP11-56P9.5, OR51D1, RPS29, SERBP1, CTB-60E11.12, IGLV4-3, PABPC1, OR51S1, OR4X1, KIR3DP1, HMGN1, TRBV23OR9-2, CTC-327F10.1, OR6Y1, ODC1, AF254982.2, CLUHP2,
MSI1, OR6N1, UQCRFS1P3, TAS2R60, RP11-962G15.2, IGHV1OR21-1, OR10Z1, CDY20P, CTD-2564P9.3, RP11-475D10.5, RP11-234P3.2, OR4B1, OR4X2, OR4F14P, RANP9, TRDJ4, OR10A7, EFNB1, OR52K1, SOX1, OR10H3, OR10G2, PABPN1, OR51G1, FECHP1,
RPL32, TRBV24OR9-2, RPS26, CEACAM18, OR9G9, SLC7A15P, RP11-813B8.1, BOC, SNRPFP4, RP11-395I6.1, OR9G3P, OR51L1, OR4A16, RP11-52M17.1, OR10G9, OR4C46, CLUHP8, RP11-11A9.2, BPY2, BPY2B, BPY2C, TRDJ3, OR4D8P, OR10J9P, OR52M2P,
OR51P1P, OR51G2, RP11-326C3.4, RPS17P17, CH507-236L23.4, MAS1LP2, RP11-48L13.1, WBP1LP5, RP11-512N21.1, MAS1LP1, HS3ST3A1, RPLP2, OR5A2, OR6U2P, OR52J2P, OR10U1P, RP11-210L7.1, RP11-1360M22.10, IGKV2D-14, AC062016.3, OR4D11, GAPDHP56, RANBP1, AC006262.11, COL11A2P1,
XTBD1P3, RP11-23A22.1, PRAMEF32P, RP11-397K18.1, RPL18, IGKV2-23, OR5L2, FAM166AP2, BTF3, OR5D15P, OR4K14, CH507-254M2.5, OR1S1, CBX1, HNRNPD, OR4A41P, RP1-276J11.3, RPS25, CTD-2522B17.8, RP11-575M4.1, GAMTP2, RP11-384D10.1, OR10G4, RBM22P13, OR4K4P,
RP11-60C6.6, RP11-1081L13.5, RP11-173M1.3, OR10G5P, GKN3P, RP6-14C6.3, IGKV2OR2-10, TRBV25OR9-2, OR4N5, AC002523.1, RP11-795A2.2, SLC20A1P2, RPL19, OR2G2, OR4F8P, OR10R3P, TOMM22P2, OR51A7, MAGEB6B, CDY1B, RP11-323C15.1, OR4A9P, OR9K2, OR4K13, IGKV1D-35,
IL6RP1, MTND5P3, OR2T7, RPP40P2, OR5AR1, RP11-338I24.1, OR9I1, OR51H2P, OR10R2, TMEM174, OR5G3, OR4A12P, OR9G1, RP11-44F21.4, CSF2RBP1, RP4-810F7.1, IGHV8-51-1, FGFR1, OR4F1P, MACROH2A2, IGHV1OR15-9, AC090498.1, OR13C7, IGKV2-40, AC171558.2,
OR4A42P, OR4K17, RP11-72M10.8, RP11-174E22.2, CTC-260E6.7, OR4C1P, RAF1P1, IGHV3-52, OR11J2P, RP11-404F10.5, OR51A9P, RP11-285A15.1, OR1E3, RP11-449D8.3, AC073465.2, RP11-1113L8.7, SNRPGP14, RP11-747I9.1, RP11-25D10.1, OR2A15P, RP11-241N4.2, RP11-212J19.1, RP11-197O8.1, TAAR2, ILF3,
PDPN, GS1-69O6.1, OR4Q2, RPL30, AC008984.7, CYP46A4P, RNASE8, OR4A43P, IGHV3-75, RP11-552J9.11, AARS1P1, RPS27P18, OR52P2P, OR1I1, IGHV3-63, MTCYBP20, OR11K2P, RPL18AP17, CTD-2351A8.1, HYAL6P, RP11-359P18.8, OR10R1P, RP11-15E18.3, OFD1P8Y, RP11-554D15.2

Transcription factor: SOX21 (SRY-box transcription factor 21)
